ANKS3 (Homo sapiens): relations recorded in curated interaction databases

ANKS3 interacts with ABT1 (BioGRID) [PMID 33961781]; ANKS6 (IntAct/BioGRID) [PMID 27173435, 33961781]; BICC1 (BioGRID) [PMID 33961781]; C1orf115 (BioGRID) [PMID 33961781]; CEP55 (BioGRID) [PMID 33961781]; CFTR (IntAct) [PMID 35156780]; CNKSR3 (BioGRID) [PMID 33961781]; CSNK2A1 (BioGRID) [PMID 33961781]; CSNK2A2 (BioGRID) [PMID 33961781]; ELOA2 (BioGRID) [PMID 33961781]; FHIP2A (IntAct) [PMID 34882091]; FXR1 (IntAct/BioGRID) [PMID 21653829]; GFI1B (IntAct/BioGRID/HPRD) [PMID 16713569]; HASPIN (BioGRID) [PMID 33961781]; HIF1AN (BioGRID) [PMID 26972000]; KIF2C (BioGRID) [PMID 33961781]; NEK6 (IntAct/BioGRID) [PMID 32707033]; NEK7 (IntAct/BioGRID) [PMID 27173435, 32707033, 33961781]; NEK8 (IntAct/BioGRID) [PMID 27173435, 33961781]; NPM1 (IntAct/BioGRID) [PMID 30021884]; NXF1 (BioGRID) [PMID 22658674]; OSBPL1A (BioGRID) [PMID 33961781]; PHKA1 (BioGRID) [PMID 33961781]; PLD1 (BioGRID) [PMID 33961781]; RARA (BioGRID) [PMID 30021884].
ANKS3 interacts with RIGI (BioGRID) [PMID 32513696]; SP110 (BioGRID) [PMID 31753913]; SULF2 (BioGRID) [PMID 33961781]; TIGD5 (BioGRID) [PMID 33961781]; TNKS (BioGRID) [PMID 33961781]; TRIM25 (BioGRID) [PMID 29117863]; XPO1 (BioGRID) [PMID 26673895]; ZNF136 (BioGRID) [PMID 33961781]; ZNF214 (IntAct/BioGRID) [PMID 28514442, 33961781]; ZNF556 (IntAct/BioGRID) [PMID 28514442, 33961781]; ZNF669 (IntAct/BioGRID) [PMID 28514442, 33961781]; ZNF689 (BioGRID) [PMID 33961781]; ZNF865 (BioGRID) [PMID 33961781]; ZSCAN32 (BioGRID) [PMID 33961781].